# arginine binding

Organism: Sus scrofa
Source: Gene Ontology annotations
Aspect: molecular function
Evidence codes: IBA biological aspect of ancestor; IEA electronic annotation

Binding to 2-amino-5-(carbamimidamido)pentanoic acid.

Genes annotated directly (3):
- TM4SF5 (transmembrane 4 L six family member 5): enables, IEA
- NOS2 (nitric oxide synthase 2): enables, IEA
- CASTOR1 (cytosolic arginine sensor for mTORC1 subunit 1): enables, IBA; IEA

Identifier: GO:0034618
Synonyms: Arg binding
Parent terms: is a amino acid binding; is a carboxylic acid binding; is a cation binding
